Organism: Drosophila melanogaster
Source: Alliance of Genome Resources curated wild-type expression

Genes expressed here (1):
- Lk (Leucokinin): (adult stage, in situ reporter) PMID:30457986; (adult stage, in situ reporter) PMID:26928065; 3 more

Structure: adult lateral horn Leucokinin neuron
Adult neuron that expresses Leucokinin and whose large cell body is located in the lateral horn (de Haro et al., 2010). Its thin processes run ventrally before bifurcating into two main collateral branches which innervate the superior lateral and medial protocerebrum, and the region around the mushroom body pedunculus and calyx (de Haro et al., 2010). There is one of these neurons per hemisphere (de Haro et al., 2010; Cavey et al., 2016).
Identifier: FBbt:00110058
Synonyms: adult lateral horn LHLK Leucokinin neuron; adult Leucokinin LHLK lateral horn neuron; adult LHLK neuron; lateral horn leucokinin neuron
Parent terms: is a supraesophageal ganglion neuron; is a neurosecretory cell of adult brain; is a adult Leucokinin neuron of the central nervous system; part of adult brain
